# PMC4748726 F4

Organism: Homo sapiens
Source: Enrichr library PFOCR Pathways 2023
Set type: genes read from a pathway figure of a published paper
Resource: https://pfocr.wikipathways.org/

Genes (11):
- BGLAP (bone gamma-carboxyglutamate protein)
- SPP1 (secreted phosphoprotein 1)
- SPARC (secreted protein acidic and cysteine rich)
- RUNX2 (RUNX family transcription factor 2)
- BGLAP2
- ALPL (alkaline phosphatase, biomineralization associated)
- BGLAP3
- COL1A2 (collagen type I alpha 2 chain)
- BMP2 (bone morphogenetic protein 2)
- IBSP (integrin binding sialoprotein)
- COL1A1 (collagen type I alpha 1 chain)

Study: PMC4748726
